# dilated cardiomyopathy 1D

Organism: Homo sapiens
Source: Alliance of Genome Resources disease annotations
Evidence codes: IAGP association of genotype and phenotype; IEA electronic annotation

A dilated cardiomyopathy that has material basis in mutation in the TNNT2 gene on chromosome 1q32.

Associated genes (1):
- TNNT2 (troponin T2, cardiac type): implicated via orthology, IEA based on Tnnt2 (Mmu) | implicated, IAGP

Identifier: DOID:0110426
Synonyms: CMD1D
Parent terms: is a autosomal dominant disease; is a dilated cardiomyopathy
